UBP1 (upstream binding protein 1)
Homo sapiens, GTRD 20.06

Method: at least one ChIP-seq meta-cluster of the factor in the promoter, -1000 to +100 bp from the transcription start site

Bound genes (2560):
OAZ2, CHD4, MYL6B, CR2, PRKCI, AL731577.2, ABCB8, NDOR1, NEMP1, TK2, HAUS2, MAT2A, KATNB1, CYTH2, MTF2, CABYR, HOXB3, AREG, SORBS3, GUSBP5, MTERF1, RTN3, ENSG00000268751, TNFSF10, AL627171.1,
CAPN15, VIM, TMEM11-DT, ENSG00000271849, KDM4C, ZNF865, IFT27, PRICKLE1, PPP2R5B, LMBR1L, ABI1, RNASET2, TMED8, TRAPPC6A, LOC124900339, MPZL2, EED, NDUFV1-DT, ENSG00000244619, MRPS9, FADS2, GRPEL1, GOLGA2P5, ZNF764, TMEM203,
EPRS1, FURIN, NCOA2, SPPL3, SEC1P, TMEM53, GPAM, MYL12-AS1, ENSG00000272269, BTF3L4, SACK1E, SCARNA13, MPST, SLFN5, MT1E, APLF, PNPLA8, ENSG00000163156, STX16, SPATA1, SRP14-DT, MBNL1, AP000769.2, GHRHR, ANAPC5,
TOLLIP, CEP83, FBXO34, BRI3, DMKN, MIR3181, ENSG00000225511, POR, ANKS6, WDFY2, LSM1, DCXR-DT, ENSG00000231840, MYCL, CEMIP, ARL6IP1, NT5DC1, BAG4, HAUS7, DLG3-AS1, CUL3, MIS18BP1, KRT8, THAP12, AC010761.6,
ENSG00000120709, ZFAND4, ANXA2, RPL35A, C2orf15, INTS13, CIRBP, SH3D19, CD164, MYL12A, EPCIP-AS1, SYNCRIP, PPM1N, TAF15, ITGA7, ENSG00000259943, ENSG00000167774, MMEL1, CCDC144CP, CLDN1, SEMA6A, PTBP1, HDAC5, PDHB, SERPINE2,
COL1A1, SAFB2, ENSG00000272969, PNPLA6, MYC, NAA20, SFT2D1, KRABD2, FASTKD3, LNPEP, ST7L, CZIB, SUMF2, AC118553.1, FMC1, ENSG00000256950, DYRK3-AS1, LMBRD1, TST, ENSG00000245526, SCAI, SMG1P1, TAT-AS1, PSD, ENSG00000260000,
ENSG00000064489, UBASH3B, GMEB2, AP3M1, IMMT, NUB1, SMIM47, LOC105274304, RHOBTB2-AS1, DNAI4, SLC12A9, MIR153-1, SFXN5, NMB, CKLF-CMTM1, TMEM11, ABCA15P, ZBTB3, BDH2, KRIT1, AC020656.2, RLIG1, MMAB, AC004771.4, RABEP2,
CAPZA1, PSMB8, HIKESHI, LOC101929609, AC084018.1, AL031432.3, U47924.2, TRABD2B, IL6, LRRD1, RBM8A, L3HYPDH, SERPINI1, SLC25A19, TMEM30A-DT, LEKR1, MED23, NME1, MACC1, PRAME, POC5, EPC1-AS1, PHYH, BYSL, ATF4,
AKAP19, NCEH1, AC104662.2, SMAD3, RNF215, SYVN1, ZNF181, RAB5A, DDX39B, CIB2, HINT3, CCNT1, FAM184A, COMMD3, ERGIC3, RPL18, POU6F1, UBE2QL1, ENSG00000268061, GPRC5B, SZT2, EVI5L, LAMTOR1, TBC1D10B, UBA5,
NAPA, HEXIM2, IL13RA1, ENSG00000230118, TMEM60, DCAF8-DT, AC020922.4, ENSG00000271855, SLC9A1, GRM8, C6orf89, RSRP1, HSF2, CYLD-AS1, CCDC180, AMPD2, FAM76B, PAQR9, USP5, ZNF687, ENSG00000215878, ENSG00000267737, PLEC, CYP51A1, LOH12CR2,
TADA2A, DIAPH1, H3C1, TRGV7, TXNRD1, EMC9, IARS1, RAB5B, SEPTIN7, FNBP4, XRCC6, NUDT17, SLC30A7, HYKK, TMEM229B, SETDB2, SNRPB, GNAT2, DUSP5, PPP1R1C, UBE3C, PPA1, SMPD4BP, MYO1E, VMP1,
ANAPC4, ENSG00000236643, SCAF1, ZDHHC5, IDH1, ZMPSTE24, CDIPTOSP, RPS12, JKAMP, SCYL2, ENSG00000145391, ENSG00000225173, NFU1, FXR2, PRDX5, CCDC87, SRP9, ENSG00000283563, MLLT3, GPATCH8, TRMO, RPL10, RPL37A-DT, NIPAL1, ENSG00000250770,
WRAP53, PGCKA1, CAPS2, AC080013.5, DPP8, DAPK3, RGS9, PRPF6, MAN2A1, POM121L2, FAM221A, SH3BP5L, ULBP3, ALG3, RWDD1, RBM47, LTB4R2, KIF16B, PRKAR1B, RPH3A, ENSG00000261886, RBBP7, OAZ1, PAIP2, NPAS1,
BECN1, SUCO, NPDC1, GFM1, HSP90B1, HDAC1, ADAM11, METAP1, SNX13, SSBP1, LNX2, COPZ1, TUT4, PMF1, MAPK6-DT, USP22, KPNA4, SPRTN, PSMD1, CLPB, PLEKHG7, TOX4, DHRS4-AS1, ADGRL1-AS1, EFNA1,
TBC1D19, FADS1, ENSG00000245904, UTP18, FAM131B, ENSG00000251569, MRPS12, ENSG00000256030, KNTC1, SBF2, G6PD, RSL24D1, NUF2, METTL8, HSPA1L, RNU4-2, SYTL1, DNM2, ABCC12, BSDC1, UBAP1, TRBV14, TPD52L2, ARPC5, OAZ3,
TREX2, ADAMTS7, AL451085.1, KBTBD6, C1QTNF6, OTUB2, UQCRC1, RBM48, HRH1, ENSG00000263293, SDR39U1, NUDCD2, NCBP2, CNKSR1, MTRFR, ENSG00000260342, TP53BP1, PIGU, TFAP2A, TEX2, SNORA7A, AP001107.3, DDX47, ENSG00000224358, KIAA1671,
CPEB4, CLPS, ENSG00000263809, ENSG00000279799, MRPL32, TMEM18-DT, ANKRD36, KLHL22, ZNF397, AC007663.3, TRIM52, ENSG00000267395, PRR15, DGKA, TMEM170A, RN7SL208P, CASC11, SNHG16, RASSF1-AS1, EPHB4, SNORD95, CLASP2, SNORD84, CLK3, NCKIPSD,
GTF3C4, CEBPZOS, KAZALD1-DT, ANKIB1, AL353708.3, ENSG00000233825, CEACAM7, CBX8, ENSG00000224505, TMEM242, CACNB3, ENSG00000133961, TP53I3, MIRLET7I, MARS1, TRAF3IP2-AS1, TINAGL1, AC135048.3, FIRRM, ST13, TOE1, ALOX12B, GYS1, LASP1, LACTB,
XTBD1, JUP, GSTO2, ZBTB5, FLJ30679, RPS20, ENSG00000249494, IL6R, ATP6V0D1-DT, ETS2, BANP, CSTF2T, MKLN1-AS, PMPCB, H2AZ2-DT, MRPL20, HARS2, FAT1, DEDD, SLC9A7, IL5, PPFIBP2, ATM, FCHO2, AP3M2,
MRPL34, SEC61B, CYP2E1, S100A2, TTC41P, NADK2, MSH5-SAPCD1, RHOD, MRFAP1, FRG1HP, RPL37A, EIF3G, CCDC144A, FLOT1, PSMD9, HNRNPUL1, KIAA0319, CENPP, BBX, RADIL, GSPT1, FCRL5, DCAKD, STEAP2, PUS7L,
NAB2, SFR1, ENSG00000224441, DLL4, ZNRD2, ANO6, KIF3A, UBE3D, AL354707.1, NFE2L2, ENSG00000249673, BX284668.6, LOC107984643, CISD3, VAV2, ZNF398, AHSA1, ENSG00000164053, ACBD4, ENSG00000220614, ENSG00000279673, AC091271.1, CNTLN, ANKHD1-DT, THSD4,
ENSG00000260657, GLRX5, MFSD11, ENSG00000281348, VPS13B-DT, HMGCS1, MCEE, UBE2Q2P1, ZNF385A, MBTD1, AC087388.1, NFIL3, ADCK1, PELP1-DT, LINC02980, ZNF687-AS1, PTPN13, SNORD55, AC021678.2, ENSG00000186301, LY75-CD302, IQGAP2, SWI5, AL360012.1, ATF7,
ENSG00000245750, MYL6, ENSG00000258653, CABIN1, PARP6, NT5C3A, DTWD1, RUNDC3B, ZDHHC13, CDC50A, CNOT8, USP8, SPTSSB, LOC101927344, TMEM192, U2SURP, TOR1AIP1, AIG1, STT3A, NAP1L1, NAA25, ECE2, PRR14, CYLD, MIR6815,
NUP153, MYG1, EFCAB5, RNF14, FAF1, BMP4, ZDHHC12, LY75, ZNF691, CIP2A, RAPGEFL1, CEP70, TYW5, TRIM46, PLK2, ENSG00000253320, MOCS2, CD27-AS1, STEAP2-AS1, SNORA21, JARID2, RAD9A, NRP1, SLC26A6, ARPP19,
RTN4RL1, DYNC2I2, AC074032.1, SHLD3, GVQW3, ENSG00000255967, GSE1, LINC01251, COMTD1, SNAP29, PTGER4, PHB2, B9D1, SELENOM, LLGL2, FNDC3B, ODR4, MORF4L2, FBXO34-AS1, CERK, TMUB2, AC004803.1, ARAP1, GOLGA3, JSRP1,
SMIM30, CDKN2AIP, RPL36AL, UQCC4, TAF6L, AC009720.1, SH3YL1, MIDEAS, MARCHF7, LINC01409, PARP3, PEX1, AC116351.2, PRCP, PSRC1, ENSG00000248275, TRPV2, BICD1, MYLIP, HPCAL1, PFKM, TNFRSF19, H2BC17, ARHGAP9, MYO1B,
INO80E, MOB4, MPHOSPH10, PARP2, ARL2, AC018761.2, TTLL4, SERINC4, KLHDC10, SPTBN4, LIPG, CHD9, TMEM33, ACAD9, CHP1, DCTN1, EIF2AK3, CD72, ENSG00000260233, ABITRAM, TTC22, MAF1, ELOVL5, RHEBL1, RPS8,
SACK1D, SEL1L3, AL035420.3, RPL34-DT, CENPT, POLR3A, MRPS28, TTC27, CIMIP5, GIPR, RSAD1, USP35, BRSK2, PARL, PDE4D-AS1, RAB26, AC064836.3, GTF2IRD1P1, CDS2, ROPN1L, RN7SL521P, SUPT3H, HCG9, SPRYD7, ESAM,
GEMIN5, RPL27, AL139021.1, TUFM, DCAF17, TMCO6, ARHGEF37, SIVA1, MAP4K3-DT, GDF9, LINC01600, PKN3, LINC00574, CCZ1P1, PCNX3, AGAP2-AS1, GMDS-DT, RN7SKP134, CDC14B, CCNJL, BLVRB, XPNPEP3, CHGB, GPN2, POLDIP3,
LIX1L-AS1, EFNA3, MNX1, ENSG00000228801, LINC00881, NRN1, TRUB1, HECTD1, CAGE1, EFHB, RPL34, RBM45, TMEM18, MAPK1IP1L, MAST2, GAD1, GRK6, EML2, C19orf48P, TTF2, ENSG00000255139, ABCA3, TMC7, PCMTD1, RAB5IF,
MAIP1, DDX39B-AS1, TSEN2, PPP4R3B-DT, TTC14-DT, VARS1, HCN3, SNORD26, SERP1, ENSG00000259088, RNF6, PARP10, ZNF843, AGBL5, MZT2A, AC097504.2, ABT1, SUDS3, SPIRE2, KNL1, SOCS3, RGL2, ZHX2, ANKFY1, EML2-AS1,
KHNYN, LINC02029, LETMD1, PNPO, SNORD15A, ENSG00000266302, TMT1B, FOSL2, AC020978.4, TMEM184A, FABP5, GLT8D2, PAAF1, STMN1, POU2F1, MAP3K3, RAD50, NEDD4L, RAB8A, PIGC, MIR4674, XPO6, AP001160.2, CRACR2B, RPL23AP79,
LYSMD2, SCLY, CNNM2, BCS1L, MIER1, STRAP, SET, FGD4, ZNF512, DENND4B, MLH3, LOC105369885, KIFC1, EIF2AK3-DT, SMARCC2, MAP4K5, ANKRD31, ENSG00000223734, MFGE8, DCXR, FLNC-AS1, SULT6B1, TTC21B, MIR4530, GGA3,
FBXO43, PRELID1, OR10R3P, SGK1, CFLAR, ENSG00000234494, AP1S3, CLIC1, ATRAID, LIG1, PLXDC1, LOC100506474, VIPAS39, SP2, SLC14A2, DBNL, TRIB2, COL6A4P1, TRMU, LOC124900275, PPIL4, MATN1-AS1, FER, ENSG00000279708, PEF1,
HSD11B1L, ATL1, ENSG00000235280, MIR615, GPR35, ENSG00000111850, CPNE8, ENSG00000250853, GOLGB1, FSIP1, BMAL1, CD274, GANC, ZBTB14, ACY1, SNX18, TSFM, PDCD6IP, HOXC-AS2, RN7SL3, S100A10, CTSO, SF3A3, ENSG00000247699, PRADC1,
DBP, ATG4C, TPR, SECISBP2L, PHKG2, CNPY2, SERINC5, MTDH, HMGXB3, H3C9P, WASL, ARHGAP1, IFT122, JOSD2, AMOTL2, FTSJ3, PRELID3B, CREB3L2, COLGALT1, ENSG00000227790, MRPL27, SLC28A2-AS1, AC048341.2, SUPT6H, MTR,
HLX-AS1, MAPKBP1, LINC02166, AC005332.4, RASSF1, AC093512.1, RAD51, TRMT112, HDAC6, ENSG00000203441, ENSG00000255401, DGCR6L, GDAP1, PDCD11, HNRNPA1, KDM2A, MRPL9, FAN1, ACTR1A, TMEM82, HINT2, RBIS, ZNF780A, AP001160.3, MYCBPAP,
SNX17, MLF2, TLL2, KPTN, COQ6, ABCA2, FXN, TMEM87A, ATG16L1, ENSG00000261553, FAM111A, AC009309.1, PMEL, RAB40C, IPO8, MAPRE2, TECPR1, RPL18A, FRS2, FAM133B, HCFC2, ZNF786, USP3-AS1, ENSG00000281126, FIP1L1,
TRIAP1, DNAJA4, ENSG00000280032, CFAP210, MYL5, PTPRZ1, DBI, CADPS2, VIM-AS1, HLX, ENSG00000273658, ENSG00000105793, CAB39L, MORN5, MAPK10, A2ML1, ENSG00000259080, GFOD2, ESCO1, GOT2, CCDC124, NR1H2, ATP5F1B, ISY1, MSANTD4,
LOC124900217, TBL1XR1, TIMM13, ENSG00000283590, GOLGA4, CENATAC, NDUFA6, FBXO24, TMEM179B, BORCS5, EIF2B1, CDKL3, ARHGEF7, SELL, DRC9, FAM227B, COA5, RAB2B, CENPU, ATP5F1C, MIR638, EPS15L1, UROD, ARPC5L, MIR4512,
SCAMP5, EEF1G, H4C1, EIF3H, PUS10, RBM15, PIGT, AL121578.3, GSN, TMCO1, SLC35D4, EXO1, LRRC51, TULP3, RPP14, ZC3H10, SPAG7, ENSG00000234142, ENSA, ING1, C1QL4, PIWIL4, TGFBI, LAMTOR5-AS1, Y_RNA,
CCNG2, FASTKD5, NFYA, ACYP2, RAD9B, AC114488.3, GHR, FAM81A, PLSCR4, ENSG00000166272, NUP160, GART, ENSG00000280440, PLD6, RAB3IL1, INKA2, SGSM2, TUBD1, RHOF, CREB3L4, HNRNPF, HSD17B4, PRDM8, EPHB6, LDLR,
KPNB1-DT, ATP5MJ, ENSG00000262633, NUBP1, TEDC1, TBC1D17, RNU5D-1, POLR3D, UCHL3, DYNLT1, SCAPER, MAPKAP1, FOXP4-AS1, OIP5-AS1, UFL1, PNISR, ENSG00000272081, GTF2H3, MRPS33, SARS2, RPL23, MDN1, AURKAIP1, SDF2, AC051619.7,
PLBD1-AS1, PIK3CB, RPL26L1, CYP51A1-AS1, RNF32, DNAL1, AL163953.1, PRPH, EFHD1, PDE4D, RNF216P1, MCF2L, ENSG00000203321, NASP, LRRC14, ADCY9, AC005972.3, RPS15A, FUT8, SCAMP2, PMS1, COIL, ZBTB4, AMD1, CNOT7,
AHRR, FRG1, ZNF689, ALG1, PRMT3, G3BP1, ZNF594-DT, MIR3613, PPP5C, PPIA, SLC50A1, PDHA1, RPL22L1, SLC7A6OS, RNF126, KANSL1, RCVRN, KAT5, MAP3K5, ARF6, MRPL11, ARHGAP5, TM9SF1, AATF, ATF7-NPFF,
ASF1B, S100A14, PATJ, MZF1, ALDH3A1, SEMA5B, AC135178.4, CMC2, DGAT1, FAM241B, PSMD6, MATR3, TMEM248, MYO7A, RPL18AP16, LRIG2, PRPF19, SNHG1, BAIAP2L1, TSLIG3C, HNRNPAB, STT3B, GGT7, CRLF3, LSM8,
KBTBD6-DT, CLTC, SLC35E4, SCYL3, LINC00620, PPP3CA, PLCB3, UBXN2A, AC015849.2, EID2B, ENSG00000281501, NOL12, FUT4, POLR2I, EIF3F, ESAM-AS1, USP4, SH2B1, TUBG1, MIR4638, UBR3, NCOR2, KIF9, GAN, ERH,
UNC45A, ZKSCAN5, ENSG00000279048, ALKBH2, CROCCP2, PYGB, ZNF146, AC022364.1, ZNF593, ENC1, AP000692.2, ENSG00000280233, CA11, ENSG00000279792, SNX1, RPS14, B4GALT1-AS1, ENSG00000225407, CHRD, TTC4, CDIPT, NOP2, SLC43A2, CARS2, SYT8,
FOXN2, RAB21, MIR210, ADPRS, WDR38, TCF12, ENSG00000223813, TMEM116, ENSG00000230866, COMMD3-BMI1, PROC, UTP23, RABIF, ZNF827, PTPRN, SCAF11, LEO1, LINC02168, RTKN, GFER, NUMA1, CEP85, SDCBP2, LARP1, STAG3L5P,
TSGA10, BICRA, HNRNPU, GPBP1, BCAN-AS2, RPL8, CASP2, HERC6, ING4, TUBB4B, RSU1, ASPHD1, CCNL1, MTMR9, MSL2, METTL2B, TLDC2, KHDC4, ASB8, HEATR1, ATG5, NDUFA8, C7orf25, GADD45B, HERC2,
YAP1, AL132712.1, DYDC1, ANAPC13, RPP40, ESRP1, HOMER1, SOCS5, PARM1, RAB1A, TMC4, MIS12, GPATCH2L, H2BC13, SQSTM1, HS3ST1, TMEM139, AP001107.5, NR2C1, NABP2, JAG1, SRSF4, C1orf21, DDX6, COXFA4L3,
SQLE, AURKB, ENPP3, KDM3A, LOC124900192, LPIN3, CORO6, ENSG00000235790, ACER2, MEST, GUK1, LGR6, HYPK, MIR5695, MYG1-AS1, JADE2, PRKAG1, IDNK, SNRPA1, LYRM7, HIRIP3, ENSG00000233516, ZNF252P, AHCYL2, TCP1,
CRELD1, SLCO4A1, S100A11, ENSG00000271741, ATP5IF1, MED8, HINT1, ENSG00000272146, SCARF2, ENSG00000255966, STAT1, ANKRD19P, C1QBP, SRPK2, DDX46, AP4B1, PON2, ENSG00000255790, ENSG00000215447, TARS2, DMXL1, CHMP7, ZCWPW2, ZNF280D, IDH1-AS1,
MLST8, ZC3HAV1, ZFYVE27, RMP64, WNT1, SARNP, ENSG00000256073, ENSG00000168852, NYAP1, MEGF8, NAGK, PNRC2, UQCRQ, S100PBP, ENSG00000249141, MMRN2, MIR3913-1, TSPAN31, TIPE1, ENSG00000227492, CDC27, ENSG00000223478, AAAS, GNMT, DEPDC4,
PYROXD1, MUTYH, PTPRE, MEF2C, HOOK2, ICA1L, ITGB3BP, NANS, PDE7A, B4GALT7, SNHG15, SNRNP35, TRMT2A, ZNF219, SNORA13, APMAP, SLC35F2, AL118558.3, NIPSNAP3A, EPB41L4B, AC074286.1, ZNF581, LOC100422399, PTDSS2, MKLN1,
TAPBPL, ADM, UTP3, MIEF1, STAG1, FANCI, GNL2, WDR6, PRKAR1A, AC008897.2, RPSAP31, NEPRO-AS1, SNORD54, RACK1, POFUT2, EIF2AK4, UBE2L6, CFAP36, MMP15, ZNF621, PDE4A, ENO1, CCDC91, POLH, PRC1,
DERL2, PLEKHA8, ATAD2, BUB3, RPL32P3, SNRNP70, TPI1, SEPTIN8, RPRD2, IRF6, RIOK2, LZTS2, ISY1-RAB43, CCDC186, DLL1, ENSG00000272273, SUGT1P3, ENSG00000230832, CCDC192, TOMM40, GALK2, ENSG00000272205, GATA6, AC064807.3, UFC1,
RPL36, ENSG00000224647, MKRN2OS, ZNF699, PRPF40B, ENSG00000224032, C5orf34, LGI4, MRPL42, YARS2, RAB11A, C1orf220, FXYD3, ZC3H6, NUCB2, MFSD1, PRMT7, ITGAV, ATP11A, FBXW5, PRKAR2B, LOC100652758, CLDN4, STARD7, SLC25A11,
FAAP100, RUFY1, AL592166.1, BBS5, PMF1-BGLAP, HSPA1A, OSBPL10, HTD2, ENSG00000230124, SKIC2, SAMM50, GOSR2, DTX4, COQ10A, ZBED5-AS1, TMEM8B, ENSG00000248161, USF1, SLC61A1, METTL25, AZI2, ENSG00000272734, PSMD5, TFAM, CDKN2C,
SLC25A51, NLGN1, CREBZF, SENP2, ENSG00000283430, ZNF580, LOC124900372, TM7SF2, ENSG00000271888, ATP10B, NECTIN2, ENSG00000258101, KIRREL1, ENSG00000248121, FBXO4, E2F2, LRCH4, FAM117A, CALM2, ENSG00000229388, ZNF425, MAPK14, ENSG00000266036, RGS5, RNY1,
ZSCAN25, ETFB, RNGTT, COG5, AKAP8L, SPRY2, COQ2, PIERCE2, HSP90AA1, PHOSPHO2, AC020659.2, GUCD1, GRAMD1A, PTGR2, KMT5C, MICAL3, ESRRA, LRRC59, SP1, ENSG00000270982, TBC1D4, ENSG00000280138, CAMK2N1, COPS5, HDGFL2,
SPHK2, EIF4G2, ENSG00000279584, YTHDF2, UGDH-AS1, ELF1, FAU, CBR1, LOC101929566, MAT2B, CDCA3, MAD2L1BP, M6PR, H3-3B, DST, KCNAB2, ENSG00000254027, ABCC10, TMPRSS4, STC2, LOC127814295, TUBA1B, ATAD2B, TMEM41A, CCT7,
UBE2M, LUC7L2, ENSG00000253218, RAD18, CEMIP2, AC005972.1, SIK2, PSMB3, STARD10, NUFIP1, FOXP4, ZNF691-DT, ZSWIM6, ALDOA, MEF2D, BLOC1S3, ANKHD1-EIF4EBP3, GRHPR, ELL3, TRAF6, CIPC, GMNN, WDR81, PC, RASSF4,
SYNPO, LARP6, ENSG00000214106, VPS29, NEURL4, VEGFA, TNFRSF10B, MRPS7, AC142472.1, ENTPD7, ROBO3, BLOC1S2, SNX30, CHRNA7, AL353801.3, RPL39L, AC020558.1, SHARPIN, CCDC174, AC010997.5, FAM120B, LXN, CCDC77, TMBIM4, ZNF749,
NUSAP1, SIPA1L1, SEMA6A-AS2, FIZ1, DAZAP2, MGRN1, DBF4B, N4BP1, CCT2, POP7, AL021878.2, ELK4, ZER1, SLC16A1, PCBP2, HDHD2, GSS, RPL32, ENSG00000226419, SEPTIN2, COPS7A, TMEM144, LBX2-AS1, HSBP1L1, Metazoa_SRP,
TP53I11, SPRYD4, ADSL, KIN, ERC1, HOOK1, SON, MORF4L1, DZIP3, TGS1, C14orf119, SPRY1, DCLRE1B, SLC11A2, NDUFS3, PITRM1, MYCN, TMEM120A, TBX3, SELENOT, OSBPL3, ABR, ZBED5, ANKRD26, NOTCH1,
HOXA6, BAZ1B, ZNF524, RNF167, EMC10, ENSG00000144785, SYNE2, LOC105371062, SPEF2, TRAPPC13, ENSG00000240790, PHB1, RAD51D, CRHR2, COL16A1, FAABTP, PDK4, ENSG00000256164, GGT1, MDM4, ENSG00000250600, ENSG00000259164, ERBB3, IRAK4, ENSG00000186184,
ORMDL1, TPGS2, FRG1-DT, SNX11, ESYT1, FBXO38, ABCF2, AP3B1, FRMD6, ZNF189, MTHFSD, TOMM6, ISG20L2, EMG1, WWOX, ENSG00000247199, RBM28, RPA2, NPAT, CENPL, FAR2-AS1, PLBD1, ENSG00000280778, GIRGL, IGDCC4,
USP36, GLG1, SLC38A1, MYO1B-AS1, CHTF8, NOL7, FIGNL1, RAD51-AS1, MBD4, MIR6781, EPS8, SLC25A12, MIR3131, APTR, ENSG00000280331, AKR1A1, CZIB-DT, RPP30, GATA6-AS1, PRAME-AS, ENSG00000277986, ZNF565, RNU6-513P, NAA30, EIF2B4,
P4HA1, ENSG00000253603, ENSG00000224086, ENSG00000235910, ROR1, LHFPL4, KAZALD1, MBLAC1, SYT17, CMC1, LINC00543, LOC107984948, GLCE, LOC124904795, TBX1, NCOA4, GCHFR, PTK2B, ZNF408, ALDH5A1, ATMIN, PHF1, H2AZ2, RNY4P3, NME1-NME2,
MED20, KMT2B, IKBKE, CES3, TTC14, DKK1, AC125494.1, MTRR, WNT5B, CCN1, RAD54B, TAF4B, H3C7, ENSG00000261459, PDK2, BTAF1, ENSG00000259349, MARVELD2, GOSR1, PIGN, KDM1A, AL591222.1, DENND1C, TAP1, PCBD2,
OGFOD1, QRICH1, HSD17B6, ORC2, STK10, NPHP4, ZNF3, PSMC4, PGBD2, SETD1A, COMMD6, FBXO22, METTL18, EXTL2, AC097641.2, TNFSF9, ENSG00000267416, SRP14, ENSG00000124593, FGFR1OP2, CDR2, MIDN, ENSG00000257830, ENSG00000257052, FAF2,
AC090970.2, HAPLN1, MGAT4B, UGDH, CCDC184, GHET1, ENSG00000254554, LOC124903031, PEX13, PXN-AS1, ENSG00000259564, AC114956.1, AC108693.2, ACO2, PPM1F, STAT3, CSPP1, FAM161B, AC132872.1, MIGA2, SEC61A1, THBS3-AS1, PSMC6, APC, ENSG00000268858,
PAXBP1, RPL26L1-AS1, AGBL5-AS1, NPTN, ALG2, CREM, PEX16, GARIN5A, ENSG00000261071, MICA, TIMM21, ENSG00000228327, PCGF1, CCT3, NFIX, KDELR1, SLC18B1, KLHL7, TMEM250, RBM19, ENSG00000259347, BDP1, GON7, CAPZA2, PSAP,
CREBL2, UBE2F, MKS1, ACTB, NDUFV1, ENSG00000273084, NMT1, TGFB1, NDUFB2, RGMB, NFKB2, PIGG, ATP6V0D1, TSACC, ANLN, JPT1, AC110011.1, CD101-AS1, SKIDA1, LINC00933, PRKCH-AS1, POLR1F, ACHE, SNORD25, TLCD4,
PSMD3, TMEM123, MIR4645, SNRPD3, FAAP20, SLC5A6, NALT1, NCOA3, SLC30A4, GOLGA1, RPL38, ARF4, RASGRF2, OARD1, RGMB-AS1, ARRDC4, SLC35A2, MCM10, SNAPC5, ENSG00000258311, AC010325.2, RSRC2, ADAM15, LTBP3, ACAD11,
AC013565.3, TXNDC12, ARPC3, LTBR, TLCD4-RWDD3, EPOR, ENSG00000239332, ENSG00000272192, SIX4, ZFP36L2, MIEN1, TMEM223, AC011498.1, RALGDS, ZNF594, ENSG00000267282, ME1, AP005329.3, IFT56, UST, OVCA2, COA4, POLR3B, RPS28, RNMT,
GBA1, TDRD3, TIGD2, STK17A, SRRM3, UBOX5, SLC30A5, TCP11L2, RAD52, PRIM1, MALAT1, DNAJB12, PREP, FRS3, COX14, ENSG00000273345, SYMPK, RAB27A, AL162311.3, DRG2, PSMB9, VOPP1, ORMDL2, SNORD1C, ENSG00000231154,
EPHB3, DSG3, KAT7, NSUN4, ZCCHC4, VTA1, CETN3-AS1, ERCC4, IFT57, AKT1S1, PARP16, TLCD1, AIRIM, HMMR, LOC101928053, AP3S2, TMEM123-DT, FEM1B, PPRC1, IVD, HOXB6, ZNF70, DDIAS, ELMO3, CIC,
IL34, ZNF143, CADM1, CITED4, LOC124900792, BCAR1, FRMD3, RNA5SP216, ITFG2-AS1, NEMF, PDGFRB, LINC02716, LINC02366, TAF5, IPO13, AC103724.3, NADK, ENSG00000261717, ERCC6, ENSG00000238279, SEC14L1, R3HCC1, CDC37, UBC, FBXO41,
NDUFAF6, AC020910.5, AC107976.1, LOC124900637, TP53, ARMH1, DLK2, SNAPC3, GALNT8, RAB24, PODXL, PAQR9-AS1, COX7C, RN7SK, KIRREL3, MAP2K1, AC009961.1, RPS3, ZNF892, RNASEH2A, SCAP, HEBP2, NACA, ZNF277, SRA1,
ENSG00000272752, RNU7-27P, ZNF394, MAPK6, MANF, MIR4505, BTC, LRIG2-DT, GARS1, ENSG00000258325, RUVBL2, C16orf95-DT, NUDT9, EMG1-1, ENSG00000280277, SLC60A1, SOS2, ENSG00000268790, HCG27, CGRRF1, SLU7, DHRS13, RFXANK, HOXC5, GATAD1,
REPS1, SNORD27, CDK17, CHMP5, PSMC5, MRPS23, NOC3L, F12, VPS37A, MRPL58, RANBP1, CIDEB, SEPTIN7-DT, ATP5MC2, MARCHF9, PRR3, CANT1, IKZF4, DTWD2, SLC11A1, STK40, ENSG00000228737, NDRG1, APPBP2, PEAK1,
ZBTB40, PRR5L, LINC01843, AC015802.4, PDCD10, SYNJ2, GABBR1, LOC100419977, ZSCAN21, MTMR12, PRKG1-AS1, SLC75A1, C16orf95, POLM, ASNSD1, ARID3A, PAXIP1, PAF1, ENSG00000262302, TMPO-AS1, ZNHIT6, MAPRE3, TXN2, NORAD, SLC25A48,
HOXA13, STAMBP, CHD1L, CKLF, ATP5MC1, MUS81, AC069185.1, SRCAP, HOXA4, RIOK1, NTAQ1, ZNF622, NUP214, KLF5, ANKRD36B, RAPGEF3, SAFB, AP002478.2, MAP3K11, WBP4, SMIM12, CFL1, RAVER2, CPEB2, CHD2,
PBX3, ENSG00000232022, SKAP1, KGD4, AC100786.2, SIL1, FAM111A-DT, TSC22D2, PCNA, STX3, FBXO15, ENSG00000260213, PRKD2, TCF7, PHF5A, ARL4A, SLC39A8, DNAJB1, TCF25, CA13, PCBP2-OT1, SRGAP3, LSR, FHDC1, FIBP,
USP48, ENSG00000100101, CDK6, RNU11, ENSG00000255045, SPRED1, SNORD46, ACVR1B, LRRC73, ASB6, PITPNM1, INTS2, BICRA-AS2, SH3RF2, SLC25A25, LAMTOR5, ZMYM6, HARS1, AC091736.1, CCL27, PSPC1, ECSIT, EIF1, NDUFA6-DT, ABCA17P,
MVK, ADAMTS17, GPR162, CPVL, SMG9, LOC105372430, PTPRA, WDR55, SNORA20, RRP9, UBE2V1, TIPIN, CLOCK, RPL5, FLJ33534, TPBG, TMEM134, ZNF747-DT, GAPDH, PLEKHG2, RPPH1, RPL11, PCDH1, PRMT5, NCBP2AS2,
ASNS, UNC50, ENSG00000260624, FDFT1, PTPRG, IGLV3-21, TMEM243, PDE8A, INKA1, NR2F2-AS1, ATP5MK, GAA, KLHDC9, GET4, CNEP1R1, SRRT, HSPA9, ENSG00000269968, RTN2, CAMKK2, MYO1D, ABCC3, BLOC1S1, SLC38A10, BRD2,
SLC16A13, AC007881.3, REV3L, SUPT16H, YARS1, SYCE2, CDC73, NDUFA7, MALSU1, ANTXR2, GLI1, PRMT1, SRCIN1, RAG1, H4C16, AQR, ACVR2B-AS1, PROX1-AS1, TIMM10, GNL1, RAET1L, ENSG00000273269, MIR3124, CEP63, ENSG00000116957,
AC108002.1, CNBD2, SENP3, PA2G4, C11orf58, PMVK, CYP4V2, KBTBD4, ACAP2, ENSG00000258017, DYRK3, GSTA4, SEC23IP, MSH5, EXOC8, CALM1, HELLS, ARHGAP8, SERHL2, MED4, PCCB, OIP5, RPL26, ENSG00000271040, PGM1,
EXD1, ENSG00000217801, NRM, ENSG00000255823, AGBL3, ZNF384, GPN3, MRPL50, FASTKD4, GPR160, TMEM91, RSPH3, AC005614.1, FXYD5, LAPTM4A, CCDC59, TRIM41, AL392046.1, RLF, ATP8B2, ENSG00000229167, TNIK, ICE2, ADK, KCNG3,
ENSG00000278013, CYREN, MIR320A, VPS51, RSRC1, BAG1, ARL2BP, RBBP5, ZSWIM9, PRSS22, AL049796.1, ENSG00000280890, POLR2H, CHCT1, ICAM5, SEMA3A, UBB, H4C8, NOL8, CTDSPL2, DHX34, FITM2, MIR22HG, STIP1, ENSG00000264920,
PPM1H, SMIM7, CHMP2B, AC087392.5, LTN1, SAE1, PTMA, MATCAP2, SLC39A9, WDR62, LPCAT4, LINC02684, ENSG00000213160, PIK3C2A, VPS13B, TTYH1, ATG101, ENSG00000226239, NR6A1, ENSG00000271538, YKT6, SNHG10, VPS4B, ENSG00000272525, DDX18,
HCP5, FBXO16, PLCD3, NUDT21, RPS19, TRIM23, CLDN7, ENSG00000233797, PPA2, ARID3C, AC068389.2, SRSF2, TMEM38A, BAZ2A, CDK7, THAP11, SLC39A1, AL645941.3, HDDC3, SPAG9, B3GALNT2, ENSG00000272442, EIF2D, UBR5, RPS9,
NAIF1, KLRG1, AC010761.5, CDC42SE1, DEDD2, SND1, PSMD8, FGFR4, VEZT, GPR137C, ENSG00000230658, KIAA1328, KPNB1, AC025048.1, ZNF19, AC021491.1, BX323046.1, PIMREG, GORASP2, KRTCAP2, UBE2F-SCLY, RPS17, CARD8, RERG, GOLGA2,
GPALPP1, ZNF207, SAR1B, U2AF2, ENSG00000280987, FKBP4, AFG3L2, UTP4, RPLP0, EFCAB7, PPP4R3B, HMGA2, PELP1, PYM1, MRPS5, HMGCR, H1-9P, SEMA3B, DUSP23, MRPL49, TCAF1, OSBP, AC007834.1, HDLBP, POLR1HASP,
HROB, ZZZ3, SNX10-AS1, SYNE1, DARS2, TSR1, STEAP1, ASB16-AS1, KDM5A, LINC01970, LOC124900193, A2M-AS1, SUPT4H1, NBN, CSNK1A1, TPMT, SLC22A4, ZDHHC7, C2CD5, ZNF860, KIF1B, RUSC1, TLX1, EGLN2, ZNF574,
C17orf75, EFCAB13, NUDT3, STARD3, LINC01465, INO80, ENSG00000267986, ANKHD1, METTL5, EME1, HMG20A, SCAND1, KCTD21, ENSG00000231170, SNORD101, BCAR3, MED29, TRIM31, NECAP2, MYL11, PRKDC, ELP1, SLC3A2, DUSP12, RSBN1L,
ENSG00000282827, AC092171.4, MCRS1, ENSG00000278952, LNCOC1, ACIN1, TTF1, LINC02369, MOCS2-DT, RPS29, RPL5P18, STX16-NPEPL1, AC245052.1, AC016405.2, RBM17, SAP18, MUC20, RAF1, LSM11, BORCS8, MYL12B, SNRPA1-DT, RP2, STXBP3, ENSG00000196295,
C8G, ADRM1, AKAP10, NR2F1-AS1, TXNDC16, DMXL2, KIFC2, SPRYD3, ENSG00000255121, DDX50, MCM4, AC018926.2, LDHA, AZIN1, GINS3, NCAPG, ASCC3, TAB1, PDZD7, TPGS1, ZNF143-AS1, ENSG00000282527, TCTN3, ADNP, LYPLA2,
G3BP2, ITFG2, CPEB2-DT, BATF2, NUP155, ABHD2, CTTNBP2, ENSG00000245552, ITGA3, IGF2BP3, CNTRL, MCMBP, DANT2, WEE2-AS1, PSME3, RNF32-DT, SOX6, SEMA4B, AC112220.2, SLC35A3, AC008494.3, ARL2-SNX15, TBCB, ELMOD2, PLPP1,
CXXC1, MTG2, C1orf52, TCERG1, YWHAG, SCRN2, SMARCD3, PPP2R5A, AL645939.4, EMP2
